CTGF (cellular communication network factor 2)
Homo sapiens, TransmiR v3, literature

Activated microRNAs (1):
- hsa-mir-302: feedback loop; PMID 22976296
